# enoyl-CoA hydratase activity

Organism: Drosophila melanogaster
Source: Gene Ontology annotations
Aspect: molecular function
Evidence codes: IBA biological aspect of ancestor; IEA electronic annotation; ISS sequence or structural similarity

Catalysis of the reaction: a 3-hydroxy-fatty acyl-CoA = a enoyl-CoA + H2O. This reaction usually occurs in the reverse direction, leading to the reduction of the double bound of enoyl-CoA in position 2 or 3. Specific reactions catalyzed include: a 4-saturated-(3S)-3-hydroxyacyl-CoA = a (3E)-enoyl-CoA + H2O and a (3S)-3-hydroxyacyl-CoA = a (2E)-enoyl-CoA + H2O.

Genes annotated directly (4):
- CG6984 (uncharacterized protein): enables, ISS
- Echs1 (Enoyl-CoA hydratase, short chain 1): enables, IEA; ISS
- Mtpalpha (Mitochondrial trifunctional protein alpha subunit): enables, IEA; ISS; IBA
- CG8778 (uncharacterized protein): enables, IBA; IEA

Further genes annotated to more specific terms (5):
CG14881, Hacd1, Hacd2, HIPP1, Mfe2

Identifier: GO:0004300
Synonyms: 3-hydroxy-fatty acyl-CoA dehydratase; 3-hydroxyacyl-CoA dehydratase; short-chain enoyl-CoA hydratase activity
Parent terms: is a hydro-lyase activity
Child terms with annotated genes: 3-hydroxyacyl-CoA dehydratase activity (6); 3-hydroxypropionyl-CoA dehydratase activity (1)
